# IST-SL1

Organism: Homo sapiens
Source: Harmonizome dataset COSMIC Cell Line Gene CNV Profiles
Set type: cell line
Association: gene-cell line associations by copy number variation of gene across cell lines
Measurement: copy number variation by microarray

disease: carcinoma, small cell (Cell Line Ontology, CLO_0006974)

High copy number (19):
GRHL1, KLF11, RRM2, CYS1, MIR4261, HPCAL1, SNORA80B, ODC1, MYCN, MYCNOS, GRASLND, RNF144A, CMPK2, RSAD2, NOL10, LINC00487, LOC100506274, CYRIA, SNORA40

Low copy number (2):
ATP1B2 TP53
